Organism: Homo sapiens
Source: Enrichr library Rummagene signatures
Set type: gene sets mined from supplementary tables of open-access papers
Resource: https://rummagene.com/

Labelled down (114):
ADGRG1, APLP2, APOL6, APTX, ARAP1, ARHGEF11, ARL16, ARSA, BAIAP2, BMP1, CAP2, CCDC14, CD46, CEP41, CHFR, CLEC2D, CREBBP, CTNND1, CTSD, DNASE1, DNMT3B, DPM1, DUT, ECHDC2, EIF2B5,
EIF4G3, ELMOD3, ENDOV, EPHB6, EXOC7, FAM131A, FAM193B, FIGNL1, FKTN, FLNB, FYRD1, GALE, GALNT4, GALT, GOLIM4, GSN, GULP1, INF2, ITGA6, KIF13A, KLHDC4, LAS1L, LRRC14, LSR, LYRM1,
MACF1, MAN2C1, MATCAP1, MBP, MFAP3L, MOK, MORF4L2, MPDU1, MPZL1, MTMR3, NDUFAF7, NEIL2, NF2, NPHP3, NT5C, NT5C2, NUMA1, P4HTM, PAPOLG, PDLIM7, PIMREG, PML, POC1B, POC1B-GALNT4, POMT1,
PPIA, PTBP2, PXN, RAPGEF2, REPS1, RNF167, RNF31, RNH1, RPAIN, RPS24, RTN3, SCRIB, SEC14L2, SELENOO, SERGEF, SKIL, SLC2A8, SLK, SMC2, TBC1D5, TCF25, TCF7L2, THOC1, THUMPD2, TIMCC,
TLE1, TMEM230, TRAPPC2L, TUT7, UPF3B, USO1, USP19, USP28, VPS26C, VPS28, VPS29, WSB1, ZFYVE27, ZNF707

Gene list: PMC9674345-elife-82006-supp2.xlsx-ESRP2 OL With SW480-Supplementary File 2 List Of Alternative Splicing Targets Both In ESRP2 Knocking Down LNCaP Line And SW480 EpCAMhi Lo Filtered By ΔPSI 0 1
Study: PMC9674345
